# Exoc6b

Organism: Mus musculus
Source: miEAA, miRTarBase mature

microRNAs (2):
mmu-miR-24-3p, mmu-miR-362-5p
